Organism: Homo sapiens
Source: miEAA, miRWalk GO mature

microRNAs (18):
- hsa-let-7b-5p
- hsa-miR-124-3p
- hsa-miR-125b-5p
- hsa-miR-155-5p
- hsa-miR-16-5p
- hsa-miR-19b-3p
- hsa-miR-218-5p
- hsa-miR-23b-3p
- hsa-miR-24-3p
- hsa-miR-29a-3p
- hsa-miR-324-5p
- hsa-miR-331-3p
- hsa-miR-484
- hsa-miR-7-5p
- hsa-miR-744-5p
- hsa-miR-769-3p
- hsa-miR-92a-3p
- hsa-miR-93-3p

microRNA set: GO0061133 endopeptidase activator activity
